Organism: Homo sapiens
Source: miEAA, miRBase Seed family mature

microRNAs (1):
hsa-miR-483-5p

microRNA set: AGACGGG
